# PMC7815847-41467 2020 20674 MOESM8 ESM.xlsx-HNRNPA3 Down-Supplementary Data 4 List Of HNRNPA3 Targets From RNA-seq 4 Sheets Total In This File Sheet 1 -- Genes Downregulated With HNRNPA3 Knockdown

Organism: Homo sapiens
Source: Enrichr library Rummagene signatures
Set type: gene sets mined from supplementary tables of open-access papers
Resource: https://rummagene.com/

Labelled down (615):
ABCG2 ADAT2 ADGRB2 ADORA2B AHI1 AK5 AK7 ALDH1B1 ALDH7A1 AMIGO2 ANGPTL2 ANKRD2 ANKRD29 ANLN APLN AREG ARHGAP11A ARHGEF19 ARHGEF25 ARHGEF39 ARL10 ARL4C ARL9 ASF1B ASIC1
ASPM ATAD2 ATAD5 ATP23 ATP5MC1 ATP6V0A4 AURKA AURKB B4GALNT4 BBS5 BCAM BIRC5 BLM BMERB1 BMP4 BOP1 BORA BRCA1 BRCA2 BRI3BP BRINP1 BRIP1 BUB1 BUB1B CA12
CABLES1 CABYR CACNB1 CAND2 CARS2 CAVIN2 CBX2 CC2D2A CCBE1 CCDC138 CCDC150 CCDC18 CCDC34 CCDC85C CCNA2 CCNB1 CCNB2 CCNE2 CCNF CDC20 CDC25C CDC45 CDC6 CDC7 CDCA2
CDCA3 CDCA5 CDCA7 CDCA7L CDCA8 CDH11 CDHR1 CDK1 CDK20 CDK4 CDKN3 CDT1 CENPA CENPE CENPF CENPI CENPM CENPO CENPW CEP128 CEP152 CEP55 CFAP251 CFAP57 CGREF1
CHAF1A CHAF1B CHCHD10 CHEK2 CHORDC1 CHRNA5 CHST10 CHTF18 CIART CIP2A CIT CKAP2L CKS2 CLDN11 CLIC1 CLMP CLXN COA7 COL12A1 CPA4 CPAP CPNE7 CPS1 CRACR2A CTNNAL1
CXCL1 CXCL14 CXCL2 CXCL3 CXCR1 CYB5R5 CYP24A1 CYP2J2 CYP2U1 DAB2IP DBF4 DCXR DDIAS DDX10 DENND2A DEPDC1 DEPDC1B DGLUCY DHODH DHTKD1 DIAPH3 DLGAP5 DLK2 DLL1 DNA2
DNAAF3 DNAI3 DNMT1 DOCK2 DPF1 DPYD DPYSL3 DSN1 DTL DTNB DTYMK DUT DYNC2H1 EBNA1BP2 EBPL EFNB3 EHD3 EHHADH EME1 EPB41L1 EPGN EPHX2 EPM2A EPN3 ERCC6L
EREG ESCO2 EXO1 EXOSC2 EXOSC5 EZH2 F3 FABP5 FABP5P3 FAM13A FAM161A FAM216A FAM229B FANCA FANCB FANCD2 FANCI FANCM FBF1 FBL FBXO5 FCHO1 FEN1 FGFR3 FGFR4
FHOD3 FKBP10 FKBP11 FKBP7 FLVCR1 FMO4 FMOD FOXM1 FOXRED2 FSD1 FST FUS FUZ GALM GAMT GBP1 GBP2 GBP3 GCNT1 GDAP1 GEN1 GHDC GHR GINS1 GINS2
GINS4 GJA1 GJA5 GLDC GLRX5 GLUL GPR153 GRAMD2A GRB14 GTSE1 H2AX HADH HAGHL HAS2 HAS3 HASPIN HAUS7 HDHD5 HERC6 HIBCH HJURP HMMR HNRNPA1 HNRNPA1L2 HNRNPA1L3
HNRNPA3 HNRNPD HPDL HROB IFFO2 IFI30 IFI44L IFIT1 IFIT1B IFNK IFT27 IFT52 IL12RB2 IL33 IMPDH2 INPP5D INSYN2B IQGAP3 IRS1 ISG15 ITGA4 ITGB3BP JAG2 JTB KATNAL2
KCNJ5 KCNQ5 KCNS2 KHK KICS2 KIF11 KIF14 KIF15 KIF18A KIF20B KIF22 KIF23 KIF24 KIF2C KIF4A KIF4B KITLG KNL1 KPNA2 KPTN KRT14 LARGE2 LCE1B LCE1C LCE1E
LFNG LIG1 LPAR1 LRFN1 LRFN4 LRP8 LRRCC1 LYPD6 MAD2L1 MAGOHB MAP1A MAPK8IP2 MBNL3 MCAM MCM10 MCM2 MCM3 MCM5 MCM7 MCM8 MECOM MELK MIS18BP1 MKI67 MMACHC
MMS22L MND1 MOB3B MOCS1 MPC1 MRM1 MRPS27 MSH6 MSRB3 MTBP MTERF2 MTFR2 MTHFD1 MUTYH MX1 MX2 MYBL1 MYBL2 MYL9 MYO3B MYPOP NAPRT NAXE NCAPD2 NCAPD3
NCAPG NCAPG2 NCAPH NDC1 NEIL2 NEIL3 NEK2 NEXN NFASC NGFR NIPSNAP1 NKD1 NLRC5 NME4 NNT NOL6 NOP56 NOS1 NOS3 NPHP1 NPM3 NRG1 NUAK1 NUBPL NUDC
NUF2 NUSAP1 OAS1 OAS2 OASL OIP5 OLFML2A ORC1 ORC6 OSBPL7 P3H2 PADI3 PAICS PARN PARP1 PARPBP PASK PBK PCDH7 PCLO PCNA PCSK6 PDSS1 PER3 PES1
PIF1 PIK3C2G PIMREG PITPNM3 PKMYT1 PKN3 PLA2G4A PLCB2 PLEKHA4 PLK1 PLK4 PLPPR5 PLTP PNMA2 PNPO POC1A POLA1 POLD2 POLD3 POLE2 POLQ POLR3G POLR3K POSTN PPARGC1B
PPP1R14A PRC1 PRIM1 PRKCQ PROCR PRPS1 PRR7 PRSS23 PRUNE2 PSMC3IP PSRC1 PTGER4 PTGES PTGS1 PTMA PTPRZ1 PXMP2 PYROXD2 QDPR QPCTL QTRT1 RAB36 RAB3IL1 RABEPK RAC3
RACGAP1 RAD51 RAD51AP1 RAD51D RAD54B RAD54L RANBP1 RASL10B RBMS3 RBMX RECQL4 REEP2 REXO5 RFC3 RFC4 RFC5 RIDA RIMS3 RIN1 RMI1 RMI2 RNASEH2A RNASEH2B RPA3 RPGRIP1L
RPL22L1 RPL39L RRM2 RRP9 RXYLT1 S1PR5 SAAL1 SACK1D SALL2 SAMD3 SCARA3 SCFD2 SCN2A SEMA3E SERPINE1 SERPING1 SERTAD4 SETMAR SGO1 SGO2 SH2D5 SHCBP1 SKA1 SKA3 SKIC8
SLC16A7 SLC16A9 SLC19A1 SLC1A3 SLC22A17 SLC25A15 SLC29A1 SLC35G1 SLC38A4 SLC6A11 SLC7A2 SLC8A1 SLFN11 SLFN13 SMARCD3 SMC2 SNCA SNRNP25 SNRNP40 SORD SOX11 SP110 SPAG5 SPATA33 SPC24
SPC25 SPOCD1 SRGAP3 SRM SRSF7 STIL STMN3 SUGCT SULT1B1 SUV39H1 SV2A SYT7 SYT8 TACC3 TAF15 TBC1D31 TCEA3 TCEAL7 TCF4 TCOF1 TEAD2 TEDC1 TEDC2 TEF TFAP4
TGFB2 TGM2 THBS2 TICRR TIMELESS TIMP3 TK1 TLL1 TMEM107 TMEM177 TMEM237 TMEM97 TMPRSS11D TNNI2 TNNI3 TNS1 TNS4 TOMM40 TONSL TOP2A TP53I11 TPX2 TRAIP TREM2 TRIP13
TRO TSEN2 TSLIG3A TSLIG3B TTF2 TTK TTPAL TUB TUBA1B TXNDC17 TYMS UAP1L1 UBAC1 UBE2C UBE2G2 UBE2S UBE2T UBR7 UHRF1 UPK3B USP13 VCAN VRK1 WDR4 WDR62
WDR76 WRAP53 XRCC2 XRCC3 XYLB ZNF239 ZNF488 ZNF704 ZPLD1 ZSCAN5A ZSCAN5B ZSCAN5C ZSCAN5DP ZWILCH ZWINT

Study: PMC7815847
